Organism: Rattus norvegicus
Source: Rat Genome Database disease ontology annotations
Evidence codes: ISO sequence orthology; ISS sequence or structural similarity

Genes annotated directly (4):
- Hif1a (hypoxia inducible factor 1 subunit alpha): treatment, ISO PMID:19741171
- Lmna (lamin A/C): ISO PMID:12927431
- Ptpn11 (protein tyrosine phosphatase, non-receptor type 11): ISO from ClinVar PMID:25741868
- Wrn (WRN RecQ like helicase): ISO from OMIM; ISO from ClinVar PMID:10069711; ISO PMID:16673358; 2 more

Disease: Werner syndrome
A progeroid syndrome characterized by premature aging and age-related phenotypes such as atherosclerosis, arteriosclerosis, cataracts, osteoporosis, soft tissue calcification, premature thinning, graying, and loss of hair, as well as a high incidence of some types of cancers and that has material basis in mutations in the WRN gene, on chromosome 8.
Identifier: DOID:5688
Synonyms: adult premature ageing syndrome; adult premature aging syndrome; adult progeria; Werner's syndrome; Werners syndrome; WRN
Parent terms: is a autosomal recessive disease; is a progeroid syndrome; is a Premature Aging; is a DNA Repair-Deficiency Disorders
